Organism: Homo sapiens
Source: Harmonizome dataset HMDB Metabolites of Enzymes
Set type: metabolite
Association: protein-metabolite associations by manual literature curation
Measurement: association by literature curation

Genes (34):
APOA1, APOA4, APOA5, APOB, APOC3, APOE, CD36, CEL, CES1, CETP, CPT1A, CPT1B, CPT2, DGAT1, DGAT2, LIPA, LIPC, LIPE, LIPF, LIPG, LPL, MGLL, MOGAT1, MOGAT2, MOGAT3,
MTTP, P4HB, PLB1, PNLIP, PNLIPRP1, PNLIPRP2, PNPLA3, PNPLA4, SLC27A1

Gene set: TG(18:1(11Z)/20:3(5Z,8Z,11Z)/20:4(8Z,11Z,14Z,17Z))
Link: http://www.hmdb.ca/metabolites/HMDB49340
